Organism: Homo sapiens
Source: ChEA3 tissue library, urinary
Content: genes co-expressed with the factor in samples of this tissue

Co-expressed genes (300):
VAV1, TMIGD2, SLA2, MYB, PSTPIP1, CD5, NIBAN3, NLRC3, ACAP1, SPIB, AOX2P, SEPTIN1, CCR7, PTPN7, CCDC88B, CRLF3, TMC8, RNF125, LY9, CD28, ZC3H12D, CD226, IL12RB2, MAP4K1, CCR6,
GZMB, RHOH, ATP6V0A2, ZAP70, AKNA, RUBCN, CLK3, BCL2L11, KLHL6, TRBV6-5, TRBV5-1, LAT2, SMPD3, BACH2, RCSD1, CLEC4C, ICOS, SPN, TNFRSF13C, KANSL1, AC002400.1, WHAMM, CCL22, NARF, CCR4,
LRCH3, SSH2, ZNF264, S1PR4, IKZF1, PHF12, VPS53, MYO1F, ABHD1, STK4, RASGRP4, ODCP, IL40, ARSG, FCMR, IL10, IL7R, ATP8A2P2, IL12RB1, CLEC2D, MRNIP, LAIR1, CNR2, FCAR, IKZF3,
HSH2D, CASP2, TCEANC, PAPOLG, PDE3B, P2RY8, RP11-73E6.2, C3orf62, LINC02210, HINFP, ITK, PTGES3L, NCBP3, IL21R, ANKRD44, ZNF8, TMEM156, ZBTB25, RP13-130D24.1, RAD51D, NRDE2, CCDC81, TRIM58, CSF2RA, RP11-288H12.3,
SMYD4, AGO3, A1BG, RUBCNL, ZNF70, JAK3, ITGAL, MTPAP, CLEC17A, RP11-343C2.10, TRGV9, AC013474.4, GK5, TVP23C, AC010287.1, CEACAM8, LAX1, NFKBID, TRBV24-1, ST3GAL2, MAPKAPK5, TAF8, ELMOD3, ETF1P2, EIF4EP1,
PIK3R5, RBM33, PRAM1, FAM227A, DOK3, ZNF557, FFAR1, GFI1B, PTPRC, IL2RB, TRAPPC2, FAAP24, KCNA7, S1PR2, BCAS4, FBXL20, P2RX5-TAX1BP3, ZNF674, RBM28, TRMT10B, THEMIS, FPR2, PCSK7, RILPL1, ARL11,
RP11-44F14.1, PRG2, TCEANC2, XRN1, TCL1A, CEP43, XPNPEP3, RP11-1174L13.2, RP11-44D5.1, ZNF431, NSRP1, ADGRD2, SYNRG, IRF4, RP11-58E21.1, KLHDC4, ZNF490, TMEM138, ARIH1, ZCCHC8, RPS6KA5, GPR82, IL2RG, FLT3LG, GRAP2,
AC002075.3, SCAND2P, PGS1, KLRB1, IL16, KCNRG, TUBD1, EPB42, CIROZ, AMD1P4, HAUS3, GTF2IRD2, RUNX3, FLCN, ZBTB8B, GMEB1, QRSL1P3, DNTT, BTBD18, CHST12, ZNF793, ZNF891, STKLD1, ZNF430, LA16C-431H6.6,
MYO1G, ERN1, CD96, MOB3A, ZNF26, TUBGCP4, C5AR2, USP8, MPIG6B, IGHVII-20-3, LRRC37A9P, GCNA, CD7, ZNF789, RUNDC3A, RNFT2, TLCD2, ATXN2, AP006285.1, AP006285.2, DAND5, MYCBPAP, SPATA21, STMND1, EP400P1,
INPP5B, HEMK1, MTO1, SLC19A4P, ZNF568, ZNF382, LETM2, ZNF587, HELB, PABIR3, GRK7, RP11-286N22.8, HAMP, IGLL1, OPRD1, ALAS2, CARD8, SHCBP1L, DNAAF6, TLCD3B, PRR27, MORN3, PADI4, TBC1D27P, CTRC,
IRGQ, HERC4, MEI1, HBZ, RP1-168P16.3, SLC11A1, CEP76, TRBV21-1, IZUMO2, TRBV25-1, ZNF445, BLACE, AC074019.2, C2CD3, ZNF829, DNAH17, MED17, SELPLG, CCL5, RP3-499B10.3, SCAI, NUP42, CAMK1D, FAM221A, RP11-188C12.2,
ZNF506, PSMG4, ZNF774, CTD-2017C7.3, ASB18, PHOSPHO1, GRM6, CA6, CFAP97D1, MS4A4E, GABPB2, ZNF548, CD22, AKR1D1, DZANK1, ZBTB8A, FBXO48, RP11-1016B18.1, TSLIG3C, HBM, SNX29P2, HBBP1, C1orf167, KCTD19, SLC5A5

Transcription factor: TCF7 (transcription factor 7)
